Human adenovirus D37 48.9 kDa (gene: E3)
Homo sapiens, Enrichr library Virus-Host PPI P-HIPSTer 2020

Set type: human proteins that interact, or are predicted to interact, with a virus or viral protein
Resource: http://phipster.org/

Genes (206):
ADAMTSL1, ADGRA3, ADRB2, ALPK2, ALPK3, ARHGEF11, ARHGEF4, ARRB2, ATM, ATP1B1, B2M, BAG3, BARD1, BRCA1, BTLA, BTN3A2, BTNL10P, C3, CADM2, CBL, CD200R1, CD200R1L, CD300C, CD300LG, CD4,
CD7, CD79B, CD83, CD8A, CDK2, CEACAM16, CEACAM20, CEACAM21, CEACAM4, CLMP, CNTN5, CRTAM, CSNK2A1, CTLA4, CTNNB1, DAAM1, DCC, DIAPH1, DLG2, DSCAM, DSCAML1, DTX3, ECT2, EGFR, EP300,
ESAM, ESR1, EVL, EZR, FASLG, FCAMR, FCMR, FGFR1, FGFR4, FGFRL1, FLNA, FLT1, FLT4, FMNL1, FN1, FRMPD2, FRMPD2B, GPA33, GRAPL, GRB2, GSK3B, HEPACAM, HLA-C, HLA-DMA, HMCN1,
HMCN2, HSPG2, ICOS, IGDCC3, IGF1R, IGFBP7, IGLON5, IGSF11, IGSF21, IGSF5, IGSF8, IGSF9B, IL18BP, IL1RAPL1, IL40, ITGA4, ITGB1, JAM2, JAM3, KALRN, KAZALD1, KIR3DL2, KIR3DS1, KIRREL1, LIG4,
LILRB1, LILRB2, LILRB5, LINGO1, LNX1, LRFN4, LRRC24, LSAMP, LY9, MFAP3, MFAP3L, MPZL2, MPZL3, MSN, MUSK, MXRA8, MYBPC1, MYBPC2, MYBPC3, MYBPHL, MYLK, MYOM1, MYOM3, MYOT, MYPN,
NBN, NCR2, NCR3LG1, NECTIN3, NEO1, NEXN, NPHS1, NPM1, NRG2, NTRK1, OBSL1, PALLD, PAPLN, PARD3, PARP1, PARP4, PAXIP1, PDCD1, PDGFRA, PDGFRL, PDLIM1, PFAS, PRTG, PSG11, PSG2,
PSG5, PSMD1, PSMD4, PTPN23, PTPRD, PTPRF, PTPRS, PXDN, Q6P2N6, RAD23B, RAPH1, RFC1, ROBO1, ROBO2, ROR2, SCN2B, SCN3B, SCN4B, SIGLEC1, SIGLEC6, SIRPB2, SIRT1, SLAMF6, SLAMF7, SMAD3,
SPEG, SRC, SRPK2, STAT1, STAT3, SUMO2, TAX1BP3, TMIGD1, TP53, TRA, TRB, TREM2, TREML2, TRGV3, TRIB3, TTN, UBC, UBD, UNC5A, UNC5C, VARS1, VCAM1, VCP, VCPIP1, VEGFA,
VSIG10, VSIG2, VSIG8, VSTM2B, VSTM2L, XRCC1
